response to estradiol
Sus scrofa, Gene Ontology annotations

Any process that results in a change in state or activity of a cell or an organism (in terms of movement, secretion, enzyme production, gene expression, etc.) as a result of stimulus by estradiol, a C18 steroid hormone hydroxylated at C3 and C17 that acts as a potent estrogen.

Identifier: GO:0032355
Synonyms: response to E2 stimulus; response to estradiol stimulus
Parent terms: is a response to lipid; is a response to oxygen-containing compound
Child terms with annotated genes: cellular response to estradiol stimulus (17)
Aspect: biological process
Evidence codes: IBA biological aspect of ancestor; IEA electronic annotation; ISS sequence or structural similarity

Genes annotated directly (1):
- TGFB1 (transforming growth factor beta 1): involved in, ISS; IEA

Genes annotated directly: involved in, IEA (4):
- CTNNB1 (catenin beta 1)
- ESR1 (estrogen receptor 1)
- FOXA1 (forkhead box A1)
- SOCS2 (suppressor of cytokine signaling 2)

Genes annotated directly: involved in, IBA (4):
- CSN1S1 (casein alpha s1)
- CYP19A1 (cytochrome P450 family 19 subfamily A member 1)
- CYP19A2 (cytochrome P450 19A2)
- LOC403333 (cytochrome P450 family 19 subfamily A member 1)

Further genes annotated to more specific terms (16):
- KAT5 (lysine acetyltransferase 5)
- GPER1 (G protein-coupled estrogen receptor 1)
- CRHBP (corticotropin releasing hormone binding protein)
- MYOG (myogenin)
- POU4F1 (POU class 4 homeobox 1)
- ESR2 (estrogen receptor 2)
- MYOD1 (myogenic differentiation 1)
- LCOR (ligand dependent nuclear receptor corepressor)
- RAMP3 (receptor activity modifying protein 3)
- SSTR1 (somatostatin receptor 1)
- ZNF703 (zinc finger protein 703)
- NRIP1 (nuclear receptor interacting protein 1)
- H2AZ1 (H2A.Z variant histone 1)
- MIMS2 (mitochondrial inner membrane scaffold 2)
- NCOA3 (nuclear receptor coactivator 3)
- SFRP1 (secreted frizzled related protein 1)
